Set: g-protein coupled acetylcholine receptor signaling pathway
Species: Homo sapiens
Database: Harmonizome dataset GO Biological Process Annotations 2015
Description: Any series of molecular signals initiated by an acetylcholine receptor on the surface of the target cell binding to one of its physiological ligands, and proceeding with the activated receptor promoting the exchange of GDP for GTP on the alpha-subunit of an associated heterotrimeric G-protein complex. The GTP-bound activated alpha-G-protein then dissociates from the beta- and gamma-subunits to further transmit the signal within the cell. The pathway begins with receptor-ligand interaction and ends with regulation of a downstream cellular process, e.g. transcription. (Gene Ontology, GO_0007213)
Link: http://amigo.geneontology.org/amigo/term/GO:0007213
Set type: biological process

Genes (12):
GNAI2 GRK2 CDK5R1 CHRM5 CHRM4 GNB1 CHRM2 CHRM1 CHRM3 AGRN GNA15 PLCB1
